Organism: Homo sapiens
Source: Harmonizome dataset TISSUES Curated Tissue Protein Expression Evidence Scores
Set type: tissue
Association: protein-tissue associations by integrating evidence from manual literature curation
Measurement: association by literature curation

Genes (2165):
CLCA2, CYP2G1P, CDK5R1, BZW1, DTNBP1, ADARB1, CDC45, ANTXR1, DALRD3, ALLC, ACOT8, ASIC2, ACTR6, CHST3, CALCB, AGPAT5, ODR4, C4B, CEBPD, CHRM3, BBS7, AIF1, COG7, CNTN2, ATAT1,
ACBD3, CDH23, CPTP, CTBP1, CAPZB, C6orf136, AHDC1, CFC1, AMPH, CDCA3, APC, CPLX4, DDAH2, CNNM4, CBARP, CNOT3, CDS2, APOLD1, EFCAB3, CEP85, CCDC106, ARFGEF2, VSIR, BARD1, AHCYL2,
CDC42SE2, DENND1B, C1QTNF3, ADAMTSL2, BMAL1, DNLZ, CTSV, CCNT2, DRC8, ACE, EEF2K, DEPDC4, DEPP1, EFCAB14, BAG4, C1QTNF2, BTN2A1, DERL2, CRBN, ACSS1, DDX59, ARF5, CAMLG, BEST1, ADAMTS6,
CCDC62, DSCAML1, CLEC10A, CNDP1, DST, ALAD, AR, DYNLT3, BASP1, DLGAP2, CLK1, ANKMY2, DLK2, DDB1, ATP5PO, ARHGEF26, CAB39, ATP8A1, CNIH4, ADGRB1, AXIN2, CUZD1, AP1AR, MTRES1, ADCY2,
C4A, CACNG4, B4GALT3, CHST15, DAPK1, EFCAB12, ARRDC2, ACOX1, DPPA2, CHRNB3, ARL6IP6, ABCB1, ARPC5L, DOC2A, ACTL6B, AFM, ALK, DDX25, ACTL6A, ABCF3, ARAP2, ACAP3, COMTD1, ARHGAP44, CDH17,
DEDD2, BOP1, ARHGAP39, CHD1, CALHM2, ABCB6, C2CD3, COA4, BICD1, DRD4, EBAG9, CARM1, FAM194C, CIDEA, BSN, AKAP9, CACNA1B, CST3, CSPP1, COBLL1, COLGALT2, ADSL, ANAPC10, ARF3, CCP110,
ALPK3, APH1A, DLGAP3, AMER3, CRELD2, ARHGAP31, AKAP11, CASKIN1, ADAMTS9, CDS1, C14orf132, ATP6V1G2, ATCAY, DIPK2A, DOCK8, AMOT, APOA4, CCNI2, CDIP1, CRAMP1, ECHDC1, AIM2, CUX1, CSRNP3, CYP1A1,
PAXX, DNAJC11, CDK13, ACBD4, CES4A, ACO2, CNKSR2, ATAD2, ARL6IP4, ATP10D, ATR, ANKRD28, DDX3X, DOCK10, CDHR1, CFAP20, AKNAD1, ARL2, DZIP1L, DHX38, CBS, ASNSD1, ATP6V1E1, ATAD3B, EEPD1,
AGTR1, ABCG2, APBB1, DNAH10, CERS1, COIL, COX11, COMMD7, ABHD6, AKAP6, ATP6V1F, ARHGEF12, CALR, CHST1, B3GNT1, CBY1, ALDOA, BAZ2B, ATP9B, DNALI1, D2HGDH, ACE2, CBR3, CHST10, ADD1,
DYRK3, CDK5RAP2, CACNA1C, CYTH1, DYNC2LI1, DAPL1, DOCK6, GET3, AMPD2, CDH12, CTSE, CHRNA2, CC2D2A, ECHS1, DNMBP, VPS26C, DTNB, DLG2, ADGRL1, SPMIP6, AAMDC, ASPHD2, ATP13A2, DPYSL2, CPED1,
CUL2, AMOTL1, AKT3, CX3CL1, B4GALNT1, CLN5, CCM2, CRYM, COL6A1, ADAD1, DCTN6, DLST, CELF6, CSMD2, B4GALT5, COL22A1, ADGRB3, CROT, ABI2, BCAS2, ATG16L2, COPS4, EFCAB6, CDK5, APTX,
ABHD5, EEF1D, ARHGEF10L, DGCR6L, CKMT2, ACVR2A, CLDN12, ADAD2, BCL2L2, CHRM1, DNAJC10, DCAF13, ANO2, BAIAP2, CYSTM1, BST1, CAMK2N2, DHX33, CRYL1, CDC14A, BTRC, CIART, CXCR4, CNTN1, BAP1,
ANGPT2, CELF3, CLSTN2, CASQ2, COPS8, CAP1, CADM3, BANF1, ABCG4, CALU, ABLIM2, ARID1A, CHRM4, DOLK, CCNK, ARHGEF15, AIFM2, CFAP52, DCHS2, C7, CDK19, ARFGEF3, RMP64, CTXN2, DBI,
CLIC6, DPP7, CFDP1, ARL2BP, CDKL1, COQ3, DCTN1, DNAJC19, APC2, ARAP3, CLIP2, DNAJC16, BRIX1, ADGRV1, CHST12, MISO1, CEP170B, ABHD17A, ABCD2, DNM1, C14orf93, C6orf62, DYM, DTD1, GRK3,
CACNB2, CALB1, CACNG2, HIKESHI, AP2M1, BMP1, CTSA, ANKMY1, CLPTM1, ADAM28, COL23A1, DLX1, CCR7, ARL6IP5, CHID1, DGKB, CORO1B, DYRK1A, AANAT, CTBS, CCT6A, CRTAP, CD164, CKM, ATP5MG,
CFAP95, ACSF2, TEKTL1, ATP5ME, DRD3, ARHGAP24, CLCN4, AARS2, ARHGEF4, CPA2, CHMP4B, CTF1, C6orf120, DENND1A, DROSHA, ANO3, ARHGDIB, EDIL3, CNBP, CACHD1, DOCK3, DNMT3B, CREB3L3, DNAJC27, CTNND2,
NAXD, CLDN9, SLF1, BRDT, COX17, BSCL2, ARHGEF25, CEP295, BACH2, CDK5RAP3, CERKL, ACAP2, CCNDBP1, DCHS1, FAM241A, DUSP26, ALPK1, BRCA1, ABHD3, CLCN6, ARHGAP22, AREL1, ABL2, DOLPP1, DLGAP1,
BRD8, DEK, ALX4, DTHD1, CAMKK1, ATL1, CHGB, ECE2, CNTNAP5, DNAAF19, EBF4, DHX40, ACSBG1, COX6A2, CAPRIN2, DCTN3, ADRA2C, AGRN, ADARB2, CLCA4, C11orf52, CHST11, DDHD1, DTX3, CALN1,
CIB2, ALOX5, DGCR2, CD320, C1QTNF9B, CHPF2, CHST5, DPP9, CCDC180, CCNA2, B3GALT4, DZANK1, DSTN, AKAP10, ADGRF5, BRPF3, CNNM3, CDK17, ACADM, DDX56, ANAPC5, ANKIB1, CELSR3, CRHBP, C9orf72,
CTXN1, CDH8, DDX41, BRD2, CHD7, GRK2, CCL13, DDN, ATP6V0D1, DBR1, CHRNA4, CISD3, ANGPTL7, TMEM266, DNAJA1, AVIL, BLOC1S1, ADGRA2, BEND7, CXCL11, CCRL2, DOCK5, CACNB1, DPM1, NCBP3,
ADA, CACNA1I, CHMP4A, CACNA1A, ARHGAP35, BMP7, BLVRB, ABCC8, BRSK2, APBA1, AFF2, CCT8L2, BUD13, CNPY3, CHD9, CCDC89, CCDC174, AADAT, DBH, ACTR8, BMP10, CBFA2T3, AHSG, APLP1, CLP1,
MTRFR, COL1A1, ARHGEF6, ZNG1A, SMIM29, CHURC1, CRADD, CYBA, KNL1, CX3CR1, DZIP3, BEGAIN, CCNO, ATP1A2, DDAH1, CCDC77, CIC, ALKBH4, DNAJA2, CMTM8, DAB2IP, DHRSX, CNOT6, ADORA2B, COG1,
ABCA4, CCBE1, ARHGEF28, DLX6, ADCY8, CHRNA7, MIR9-1HG, CHML, AP3B2, CPSF7, ATP8A2, CLSTN3, DUSP8, CTNNA2, ABCA11P, CDK12, DHX16, CBX3, CINP, CEP41, DNM3, CPNE3, ARHGEF10, ALB, CHST7,
CYP51A1, CECR2, CCL4L2, DPH7, ACP1, AK5, CPLX1, ABR, CABP1, CALHM1, COL9A1, C19orf47, DLG3, CYP4X1, CRB1, FMC1, DDRGK1, AK8, CLEC18B, CREBL2, CSK, DNAJC13, CILP2, CLTC, AGL,
ATG9A, WHRN, CNN3, ATF2, CCNH, DPP6, DCUN1D1, AKAP13, CYP27A1, ARCN1, CAPN15, ALKBH8, CRACR2A, AGAP11, DSCAM, ASTN1, BRICD5, ANK3, RPP38-DT, ACBD7, CCDC125, ASXL1, GSDME, CITED1, COMMD5,
CREB3L2, DPY19L3, DUT, APH1B, DAD1, ARHGEF2, DHX35, ADH1A, BBS12, CACNG7, DNAH6, STUM, ARSF, CYP2E1, CS, AARSD1, CMTM3, DDX27, ABHD13, APBA2, ARPC3, CNTNAP3, C1QC, ASIC4, AAGAB,
CEP152, CPXM1, CLDN4, CADM2, ANKRD37, COG6, ABCC6, DCD, CCND1, DLX2, ATP6AP2, CYB5D2, DVL3, DUSP7, ADRA1A, BIN1, CARNS1, C11orf68, BCORL1, ACP6, BEX1, CANT1, BRCC3, CALB2, UQCC6,
DPYSL5, CBFB, DBF4, CLDN5, BECN1, ANK2, ATOH8, CPXM2, CACNA1G, AUP1, AFAP1, CENPT, ACADL, AGAP1, CCDC66, BCS1L, CARD9, DDIT4, CLOCK, DNAJA4, GCNA, C14orf119, CRTAC1, AMZ2, CLSTN1,
ALKBH3, ARSG, ADRM1, CNTN6, ADCY9, DIP2C, CPSF2, ACTG1, ARMCX3, CACNB4, CNTF, CCNI, CBX7, ACOT7, BBS10, CCDC14, DCBLD1, DIRAS1, CAPN12, APAF1, C1orf174, AMH, AFTPH, AOPEP, BAZ2A,
ACTR1B, CMTR1, CNN1, ANKS1B, CNTNAP2, COX6A1, DAO, AP1S1, BTBD9, CP, DHRS11, BACC1, ADM, ACACA, BOLL, BOLA2B, ANKRD7, DENND3, ADAMTS13, CRYBG3, ARRB1, CARD8, CGB7, ANO10, C1orf52,
ADPRH, CYBB, CDH5, APOE, CEMP1, ADIPOR2, ATPAF1, DRD1, CLNK, BIRC8, ARPP21, CENPK, CD99L2, VMA22, DOCK4, CD2BP2, CZIB, ANKRD17, AKAP7, AFAP1L2, ECHDC2, CRABP1, ALPL, CNTN3, BCL11A,
CORT, AP4M1, DGKZ, CDC42EP2, CHAF1A, CRABP2, BPIFB4, UTP4, ATP8B2, ADAM11, ARMC3, DCAF11, AP1B1, CSRP1, ARID2, ARHGEF33, CHST4, ASMT, E2F6, CCL2, CD248, CDH11, ABCC5, CHTF18, CAPN2,
DAG1, ANO8, CDCP2, COG4, ATF3, ADCK5, ARID3B, DNER, BAGE3, CCT7, ART4, AVPR2, CYP46A1, CERK, ACTR5, DNAJC21, DUSP18, ATP2C2, ADHFE1, DUSP22, APLNR, BPIFB3, AKIRIN2, AP2B1, DNMT3A,
COG5, CNST, ACTN2, CLN3, CTNND1, ARMC9, DYNLRB1, ASIC1, ADAT1, CPLX3, CPA6, DHCR24, CTPS2, ADPRM, CEP68, ADAMTS5, ATP4A, BAK1, DHX29, CLUL1, BMPER, DHX36, CARS1, ADAMTSL5, CHD5,
ARHGAP29, CACNA1D, BCKDHB, DDX5, BFSP2, BANK1, BAMBI, ATF7IP, CIAPIN1, TLE5, ARRDC3, C20orf141, CAMSAP1, CLEC18A, BCAN, AP3M2, ABHD12, CLDN2, ATP1A3, CCNJL, ACAT2, CCDC80, ASCL1, CHCHD7, CABIN1,
ANXA6, EDA2R, CAND2, SNHG28, CNTROB, BOLA1, BLOC1S6, CDH18, DISP2, ARNT2, CDK14, AMBRA1, ADGRB2, ABL1, CSGALNACT1, BOC, BRF2, ADORA2A, DGKD, CHTOP, DNAJB1, CREBZF, CCDC126, ADRA2A, ACTL8,
ASIC3, EBPL, CRTC3, B3GALT6, DUSP16, ECEL1, BCO2, CPNE9, APOO, ATP6V0E2, AIFM3, ASCC1, CEP44, DAAM2, CASP10, ARIH2, ATP8B4, BCAS3, BAHD1, DNAH7, CHAD, CABS1, CASP2, ARHGEF9, CDC42EP4,
ADRB2, CELF4, CMIP, CGREF1, DOK7, AGTPBP1, TSPOAP1, BIRC5, DCAF17, CCAR2, CADPS, ATP7A, DSTYK, BKGD, CASKIN2, ATRIP, ARHGDIG, ASB12, DAND5, ANKRD12, DNAH9, B3GAT1, BRF1, AK9, DAB1,
CFAP47, CEP83, ADNP, BMAL2, CYP2J2, CHADL, CHRNA6, DXO, ARHGEF17, ATP5F1E, DLL3, CTNNA1, CSDE1, CAMTA2, DYRK2, CGB3, CLEC4M, DCLK3, COL24A1, ATP5F1A, ACTR3B, ATMIN, BNIP3L, DNAJB2, ADORA1,
BAHCC1, ATF1, CDON, AMZ1, ATG13, DCLRE1B, DNAAF2, DLC1, ASPH, ARL10, DGCR8, ACVRL1, BPIFB2, ARV1, CCDC30, CFC1B, B3GAT2, CYTH4, CKMT1A, BRINP3, ATP6V1E2, CCNL2, DCAKD, AZIN1, CKS1B,
CAMKMT, ADI1, ABHD1, CEMIP, COPG2, ACSM5, ADAMTS18, AVPI1, CTDSPL2, CTNNB1, DDB2, JAML, COPS2, ADGRA1, CASP14, CYYR1, ASPDH, CASR, DIDO1, AGO2, ATL3, CRY1, CAV1, ATP11C, CSNK1G1,
ADH4, CFLAR, ATP5F1B, CCDC88B, CHM, DBNDD1, CES2, CPLANE1, CIDEC, BUB3, CHL1, GPRASP3, DCAF4, CTSB, ARHGAP19, LINC02210, ATM, CNTFR, CREBBP, COTL1, DUS1L, CDC42BPA, COQ7, DNAJC4, C1QTNF9,
CAPN10, BCL9, ARL8B, DNAJC9, BCHE, DNAH5, ADCYAP1, ALOX15, AHSA1, ARID4B, CD55, CAMK2G, COMT, KYAT1, COX6C, DCDC1, CRYZ, CCZ1, CIPC, ADAR, CPS1, CHIC2, ASTE1, CTDSPL, DMD,
CHPF, CFH, ARFRP1, ARNT, ARL8A, RADX, DCDC2, DOCK7, MAPDA, ACOT2, CCT3, DSCC1, C2orf15, API5, ACAD10, DRP2, ATP12A, ZNF22-AS1, ASAP3, DDO, EDEM3, CYB561A3, AEBP2, CRY2, CSMD3,
BLCAP, CYB5R5, AQR, CRH, KASH5, CATSPER2, ADGRF3, AJAP1, DRAXIN, ANO4, AK1, DLG4, BDNF, ALG3, ATP6V1A, EFCAB7, ARHGEF3, CSTF3, CEP95, COPG1, COLEC12, AMPD3, ATP10A, ALDOC, COBL,
DNAJB9, VPS50, DND1, ATG101, CRHR1, CDC25B, C1QTNF5, ARSB, ADGRG1, DEFA6, DHRS1, COPS5, ANKFY1, C5AR2, ABCA5, APLP2, CBX5, CCT8, FAAP100, CACYBP, ASB3, EAF1, CGB5, DHRS9, ARFIP1,
CYFIP2, DHPS, CALD1, DISC1, DUSP15, AP1S3, CEP19, CYB561, DEFB4A, AQP1, ADGRL2, CASD1, TWNK, ATP6V1C1, DENND5B, B4GALNT4, CCZ1B, CDT1, ANKRD34A, BRINP2, ALDH4A1, CALCRL, ATRN, ADAMTS4, CEND1,
CADM4, CACNA2D2, EDNRB, CSN3, ARHGAP36, CCKBR, DLG1, ASH1L, ABCB8, CACNG8, APBB3, ADRA1B, DNAJC15, BTBD2, ALOX12B, CEP131, CDC5L, CLVS2, ATP13A1, ALDH5A1, DENND4B, BRD7, DTYMK, ARMH4, CD226,
CPSF3, ATP1A1, ADAMTS16, DAAM1, SLC19A4P, CYP4F11, ATF7, CHD1L, AACS, ANKDD1A, ARFGAP2, DOK5, ARID1B, ATP1B2, ACOT1, CHIC1, DDX51, ACOT9, ADM2, CLUH, AAK1, AK2, DDX19B, CBLN2, RTRAF,
ADAMTSL3, CISD1, BCLAF1, COMMD6, CYBRD1, DNAJC14, DCAF12, CTNNBIP1, ACIN1, CNOT1, CCPG1, DPH1, ASPA, ADD2, DDX10, CTSC, CAPS2, CD81, IRX2-DT, CYTH2, ACVR1B, ALDH6A1, MIA2, ASL, CBLN4,
BACE1, C15orf61, AEBP1, APLN, ATXN3, BMP2K, ATP6V1B2, ASRGL1, CPD, DKK2, CELF2, CGA, AKAP8L, ACTRT3, BDH2, ABCA2, CLASP2, CABYR, CLNS1A, ASF1A, DIRAS2, DCAF5, DBP, ASB6, CREB3,
DMXL2, CBR1, BABAM1, ALOXE3, CERCAM, BRD9, DPY19L1, FLACC1, APOBEC2, DRC1, CDR2, AKAP12, CTSF, RIGI, C1orf87, BBOF1, ANKH, DDX47, DUOXA1, CORO7, DOK2, BBS9, CC2D1A, CPAMD8, BTD,
CALM3, DNM2, CEP290, CPEB4, CFL1, DPH6, DNAJC1, AHRR, AASDHPPT, CLTCL1, BCR, ARL1, C1orf35, CAPN11, BCL2L10, ACTR1A, DAGLA, CYP11A1, B3GAT3, DKK1, CHORDC1, CNGA4, CCL4L1, CLMN, CAPN5,
CCDC88A, COQ6, ATAD3C, COL5A2, CHP2, ASAH1, TMEM268, DICER1, BAALC, CCNL1, ATXN7L3, BTNL9, DVL1, CEP120, BAG5, DYNC1LI1, ARRB2, AGPAT1, A1BG, BARHL1, CCL5, APBA3, AP3D1, CPNE4, CUX2,
DMBT1, COX18, ACOT4, CHMP5, CNTNAP3B, DAPK3, AMER2, CBLB, CSDC2, ANAPC4, ADO, CGB8, EEF2, ATAD3A, BGN, CA11, CYBC1, ATP13A4, CORO1A, ALDH1L1, CUL9, DPF1, DLG5, ARL5A, BTN3A1,
CENPBD1P, DPYSL3, COA8, ACOT13, AKR7A2, CCT5, CES1, CGRRF1, ADCY1, COQ5, DHX57, CDK5R2, CD83, DHX30, DMTN, ALG1, ABLIM3, CDH4, ABHD17B, DDX60, AGFG2, DSEL, APRG1, DTX1, BICD2,
CADPS2, COPE, AIPL1, CHGA, DBNDD2, CALCOCO1, CDC26, CSNK1D, ASB9, ACLY, DYRK4, COQ10B, CYP17A1, ATP9A, BRSK1, DIMT1, CCKAR, ZFTRAF1, DKK3, CRIPT, C2CD2, ARL13B, CPNE5, ANKRD26, ECI2,
BDP1, DPT, ALG1L1P, FSAF1, C11orf87, CXCL12, AMY2B, CDK5RAP1, CAMKK2, ANAPC11, ARF1, ATG16L1, CIRBP, CRYZL1, AUH, ANAPC2, ARHGAP5, DNAJC17, ASMTL, CCS, EMSY, BET1, CMPK1, BRAF, CLASP1,
ATP6V1D, C1QTNF4, ARG2, NAXE, CD99, DTX2, BMP8B, AQP11, ATP2B2, BCOR, CHSY1, CD4, DESI1, ATP11A, CHD8, ASPHD1, DDX46, CHRNA3, CES5A, CLPX, CDC42EP3, DDX17, CPE, CFI, APRT,
B3GALNT2, TMEM267, ABCD1, ALDH18A1, ATRNL1, ATXN10, CTIF, CDC23, CYP7B1, ATG3, CDADC1, E2F2, ATG12, CLIC3, ATXN2L, CDK10, CUL4B, CHST8, CSNK1A1, CTXN3, CYCS, CREG2, CCNB2, ANKHD1, ALDH7A1,
ACSL6, AASDH, ABCA3, CEP104, B3GNT4, BROX, AMIGO1, ANKRD6, COL27A1, ALDH9A1, DGLUCY, CFAP263, CHD6, ATP6AP1, DTX4, CRIM1, CD200, AIDA, DRAM2, DNAI2, CSTPP1, CCDC184, APBB2, CYB5D1, ARHGEF11,
ACTN4, EEA1, CSNK1G3, CAPZA2, COL20A1, ACAP1, BCL2L13, ADNP2, CLYBL, DGCR6, B3GNT5, DNAJC5, ABI1, CELF1, C19orf12, CPA5, DMTF1, CTCF, DNAJB14, ATP5MC1, ADAM22, CLECL1, CSTF2T, C1S, ARFGEF1,
DLGAP4, ABTB2, ACER3, CRELD1, CROCC, MACIR, CDKN3, CYP26B1, S1PR3, APEX1, CHAT, ATIC, DDX28, BLMH, DOK1, ECH1, CANX, CDH13, DDX3Y, ACP2, AFF4, DNAJA3, CPEB1, AFP, BCL9L,
CDC16, EED, CAP2, CDH6, APOL2, CA14, ALKBH5, DYNLT1, ANKRD42, DIS3, CHPT1, ALX3, CAMK2B, AKNA, ABCB9, CHN2, ARMCX4, AOC3, DDOST, BIRC6, ARHGAP26, DYNC1I1, AP2A2, DET1, B3GALT2,
ARPP19, BOD1L1, AMT, ARL3, CD80, DOP1B, ATP6AP1L, ATP1B3, ODAD2, ABHD8, ARL16, CA10, CSNK2B, CYLD, ARHGAP33, CAND1, ARHGAP17, ARL4D, CSF1R, CMTM5, EFCAB5, COLEC11, COQ10A, DTNA, COX4I1,
ATG2A, CSMD1, BEX5, ATG4C, DNAJB11, DHTKD1, ASB7, CEBPE, AP5M1, DHX32, ARL17B, DNAJC6, BBS1, ATP2B3, DDTL, DAZAP2, ATG5, CGN, CA8, CKAP5, CDC34, ASXL3, LTAP1, ATP5PD, ACTR3,
CENPU, CCNG1, ATP2B1, ANKRD19P, CNEP1R1, CACNB3, DPYSL4, CDK16, AGPAT3, BLVRA, ACHE, CC2D1B, ADGRL3, AKAP1, ASPSCR1, DGUOK, CACNG5, ATAD1, DEPDC5, DNAJB5, CHMP3, CEP135, C1GALT1C1, CNP, CNKSR3,
ATP6V0A1, ASH2L, ACAT1, EAPP, CFAP418, CHKB, APOA1, DAOA, CEP78, DMAC2, CAPG, ARFGAP1, DDR1, CETN2, ATP5MJ, AMOTL2, ADH1B, FAAP20, BOLA2, COX7B2, AGTRAP, DPP10, COX14, CALM2, DLD,
ANP32A, EEF1E1, DRD2, ARHGAP32, CREM, CHODL, ANKS6, CDC42, CHAMP1, CEP164, CCDC25, BCLAF3, CALY, CNTNAP4, CPNE6, DDIT4L, CABP7, CDK15, ANOS1, DDX23, EEF1A2, CYP2U1, CHI3L2, CMSS1, AHSA2P,
DCLK2, BAX, CCDC3, DNAJC24, DENND2A, DCTN4, CPNE8, AKR1C3, DENND5A, EBF2, AGO4, ANXA5, COL9A2, DLX5, AIP, CBFA2T2, DNASE2, ATAD2B, BEND6, DMRTC2, ATXN1, CTTNBP2NL, ATN1, CD84, CACNA1E,
ASB8, CRTC1, CELF5, DNAJB7, CTNNAL1, DIP2B, CFAP65, ALMS1, CNPY4, CCL15, CST9L, C1QTNF8, C2, BCL7A, AKR1B1, DPH5, BID, APOC3, CACFD1, BCAT1, CAMSAP2, DOT1L, GATD3, CWF19L1, ADORA3,
CPNE1, CD14, BNIP2, CKMT1B, ARHGEF16, CPOX, C2CD2L, DENND4A, CADM1, CTU2, ARPC2, ABHD16A, CLCN7, GPAT3, ATP5F1D, CCNB1IP1, DYNLL1, DYNC1H1, EDNRA, ECE1, COX20, ATF5, CHCHD2, DIS3L2, DIXDC1,
CSPG5, CYB561D1, DECR1, AQP4, ALG10, CAMKV, CHRDL1, ACTL7B, BMPR2, APP, ATL2, CACNA2D1, CLDN11, CSAD, CATSPER3, AGBL4, ARMC6, CUL3, CRMP1, ACTN1, HPF1, BTBD3, CDK18, ABCC1, DIS3L,
ARHGEF7, AGT, ATP2A2, DOCK9, CD47, CACNA2D3, CCDC78, CNR2, CLIP3, ARHGAP23, CUEDC2, ARAP1, CGNL1, CNOT11, BNIP3, DFFB, DHX37, RLIG1, CPT1C, ARHGAP21, ATP7B, CAT, CCDC6, CLEC14A, DMPK,
ASPM, YWHAH-AS1, CDH22, CYC1, ANKRD54, DNAAF5, DDT, ATP2B4, DEPTOR, ADRA1D, CLDND1, C1D, C14orf180, CHRM5, ABCA8, CAMK4, CKB, INTS11, AGAP3, ATP11B, ALCAM, DUSP1, CHEK1, CLEC1A, CNR1,
CALCOCO2, CLVS1, ARPIN, CEP72, ADCYAP1R1, DOCK11, COL4A1, CHI3L1, CENPM, BTBD1, CYTH3, ARL4C, ATRAID, ASAP2, DLL4, DMRT1, IFT38, ASB1, ACVR2B, ERG28, CDH3, ADA2, TSBP1, CCSER2, ATP6V0C,
ASXL2, DBNL, DDX19A, ATP6V0A2, CXCR3, CHMP2B, CMC4, COX7A2, ARMCX2, CARHSP1, ACOT11, CEP170, CDH1, CAMK2D, CWC15, ATRX, BTBD10, DRD5, DZIP1, DMAC2L, BCAM, ECT2L, CDC6, CRHR2, CCL1,
AP4S1, CNTN5, BRI3, EEF1B2, CCDC136, ABHD14A, BCAS1, DCLK1, ADAMTS3, CLU, COG3, DBN1, ATG4B, CHRNB2, CCAR1, ATG14, DHH, BPTF, CBX4, CBLN1, DGKH, ACP5, CASK, APOBEC3A, ANTXR2,
CEP89, CHRM2, DNAH1, ARSK, DPF3, CDH2, DNAAF1, ADPGK, ALG6, ARF4, CNTNAP1, APOH, AHCTF1, DUS4L, CD86, CELSR2, CEP162, DUSP11, AIFM1, ABCD3, DHX9, CLTA, CHCHD10, DEAF1, DGKG,
DUSP10, AIF1L, ARHGAP20, ARTN, BCCIP, C17orf67, AP1S2, CBX1, CDK6, TMEM273, CTDNEP1, ARHGDIA, CNDP2, DPM2, LMTK1, COPB1, BRAP, CIT, CLDN17, ABTB3, ADCY6, CD44, CCDC167, AURKC, ATG7,
ALX1, CAMSAP3, DNTTIP2, ATP2C1, CCNY, CARTPT, DHFR2, DNAH2, CCDC8, APOD, DYNC1I2, AHCYL1, C3orf18, SPOUT1, CA4, AGPAT4, BUB1B, DHCR7, CPNE7, DNAAF4, DCUN1D4, AP4B1, ADGRD1, CTU1, CATIP,
CALM1, CLXN, BLOC1S3, CNOT8, CCNA1, EFCAB11, BRPF1, ARL17A, CPNE2, MICOS13, DDX1, CABLES1, ACTB, C1QB, DGAT1, CYGB, APOBEC3H, CCDC40, ADAMTS1, ASAP1, AAMP, CDKN2C, CAMTA1, CNNM1, ACTR10,
CPSF4, CDKL2, ARF6, ACADVL, COL21A1, ATP5MC3, CHN1, ANP32E, AHNAK2, AVPR1B, COX6B1, CCSAP, ADAM23, CLCC1, DCTN2, DCX, C5AR1, CRTC2, BAIAP3, DOP1A, ABHD17AP1, CHST2, COMMD1, ATP6V1H, ANAPC15,
DDHD2, DIAPH1, ASTN2, ANGPTL5, CXCR2, ATP10B, AP5Z1, CIZ1, CAMK2A, CPEB3, AREG, DNAAF3, ARHGAP28, AP3S1, CWC22, AP1G1, ALDH2, ECRG4, DPCD, CAPS, ASB16, CAAP1, DACH2, COPS3, ATP5PB,
CORO2B, AP3S2, ZNG1B, CCNG2, CDO1, SVBP, BBOX1, CRCP, COPZ1, CIB1, EARS2, CCNJ, C12orf57, ARIH1, COX5A, DHRS4, AKAP8, CELA1, CPLX2, DNM1L, C2CD5, ACSF3, ANKRD34B, BTBD7, CEP76,
CCT4, COX16, B4GALT6, DGKA, ARL4A, CDC40, CHRFAM7A, DYNC2H1, ARHGEF18, BCL7B, ADCY3, CCT2, CSE1L, CSRNP2, CENPN, CACNG3, CCDC92, DNAJC22, BTN2A2, DMAP1, ABCG1, DCAF8, ANK1, CRB2, ABCC4,
BAG3, BCAT2, ANKRD13D, COX10, ECD, ANKLE2, ABAT, CCDC28B, C1orf115, CCL3L1, BCL7C, ACAD8, CTC1, BMPR1B, COL18A1

Gene set: nervous system
The nervous system is essentially a biological information highway, and is responsible for controlling all the biological processes and movement in the body, and can also receive information and interpret it via electrical signals which are used in this nervous system. It consists of the Central Nervous System (CNS), essentially the processing area and the Peripheral Nervous System which detects and sends electrical impulses that are used in the nervous system. (BRENDA Tissue and Enzyme Source Ontology, BTO_0001484)
